Organism: Xenopus laevis
Source: Gene Ontology annotations
Aspect: biological process
Evidence codes: ISS sequence or structural similarity

Genes annotated directly (2):
- ntmt1.L (N-terminal Xaa-Pro-Lys N-methyltransferase 1 L homeolog): acts upstream of or within, ISS
- ntmt1.S (N-terminal Xaa-Pro-Lys N-methyltransferase 1 S homeolog): acts upstream of or within, ISS

GO term: N-terminal peptidyl-proline dimethylation
The methylation of the N-terminal proline of proteins to form the derivative N,N-dimethyl-L-proline.
Identifier: GO:0018016
Parent terms: is a N-terminal protein amino acid modification
